Phenotype: Hypoplasia of the anterior nasal spine
Species: Homo sapiens
Database: Human Phenotype Ontology gene annotations
Description: Underdevelopment of the anterior nasal spine of maxilla.
Identifier: HP:0010666
Synonyms: Decreased projection of anterior nasal spine; Decreased size of anterior nasal spine; Small anterior nasal spine; Underdevelopment of anterior nasal spine
Parent terms: is a Hypoplasia of the maxilla

Genes with this phenotype in their diseases (1):
- ARSL (arylsulfatase L): Brachytelephalangic chondrodysplasia punctata (ORPHA:79345, frequent)
